# GDP-fucose transmembrane transporter activity

Organism: Schizosaccharomyces pombe
Source: Gene Ontology annotations
Aspect: molecular function
Evidence codes: IBA biological aspect of ancestor

Enables the transfer of a GDP-fucose from one side of a membrane to the other. GDP-fucose is a substance composed of fucose in glycosidic linkage with guanosine diphosphate.

Genes annotated directly (1):
- pet1 (phosphoenolpyruvate transmembrane transporter Pet1): enables, IBA

Identifier: GO:0005457
Parent terms: is a purine nucleotide-sugar transmembrane transporter activity
